Organism: Canis lupus familiaris
Source: Gene Ontology annotations
Aspect: molecular function
Evidence codes: IBA biological aspect of ancestor; IEA electronic annotation

Genes annotated directly (2):
- NUDT15 (nudix hydrolase 15): enables, IBA; IEA
- NUDT1 (nudix hydrolase 1): enables, IEA; IBA

GO term: 8-oxo-7,8-dihydroguanosine triphosphate pyrophosphatase activity
Catalysis of the reaction: 8-oxo-7,8-dihydroguanosine triphosphate (8-oxo-GTP) + H2O = 8-oxo-7,8-dihydroguanosine diphosphate (8-oxo-GDP) + phosphate. 8-oxo-7,8-dihydroguanosine triphosphate (8-oxo-GTP) is the oxidised form of the free guanine nucleotide and can act as a potent mutagenic substrate for transcription.
Identifier: GO:0008413
Synonyms: 7,8-dihydro-8-oxoguanine-triphosphatase activity; 8-oxo-7,8-dihydroguanine triphosphatase activity; 8-oxo-7,8-dihydroguanosine triphosphatase activity; 8-oxo-GTPase activity
Parent terms: is a nucleoside triphosphate diphosphatase activity
